# Panhypopituitarism X-linked

Organism: Homo sapiens
Source: Enrichr library Rare Diseases AutoRIF ARCHS4 Predictions
Set type: genes associated with a disease
Resource: https://amp.pharm.mssm.edu/geneshot/

Genes (200):
SLC16A1, PCDH11X, UQCC2, KLKB1, PAH, GLDC, FAM90A25P, SARDH, OTX2, CYP2C19, SALL3, PSMB6, PLG, RGMA, CYP2C9, SERPINC1, ALDH7A1, HAO2, PTMA, GLYATL1, F11, SOX21, BEX3, RPS27, RP3-401D24.1,
RPSAP23, CFHR4, FCN2, BHMT2, GLI2, GNMT, HSPE1, GYS2, ADH6, FGA, CYP4A11, CRB2, FMO3, APOA5, IGDCC3, FGFBP3, TRIM24, SMO, SLC7A3, HP, TEAD2, TAT, RP11-35N6.6, TSPAN6, PRDX2,
AOX1, CYP11A1, SEM1, BHMT, KNG1, HMGN3, C3P1, GULP1, BAAT, EFS, ADH4, HES5, FGB, ACOT12, CYP17A1, CYB5A, PIPOX, HAO1, MEST, ACSM2A, ITIH4, CKS2, PRXL2A, KNOP1, NLGN4X,
SDK2, ALDH1L1, ACSM2B, MTND4P20, ANGPTL3, PON1, AASS, GLI3, SLCO1B1, CYP2B6, NRK, FZD7, ZIC5, GYG2, GLYAT, C8A, SALL2, SLC22A7, RCOR2, ADH1A, HMGB3, AGXT, CFHR2, CNTFR, CYP2C8,
MBL2, CFHR3, HSD17B6, CYP2A6, SALL1, RGN, LPA, QPRT, CFHR5, LRRN1, PLGLB2, OIT3, ABCB11, SULT2A1, RPL15, CYP4A22, HRG, SOX1, HPD, SHMT1, CPB2, PLEKHG4B, TNR, FDX1, DPYS,
RND2, SLC22A1, TMEM97, FREM2, CACHD1, FZD3, AS3MT, HPX, ARG1, SLC25A47, ORM2, COL4A6, ORM1, C4BPA, RPS12P2, NIPSNAP1, SLC2A2, POLR2F, AMDHD1, RPS14, AFM, CYP8B1, FDPS, BCL2L12, PGLYRP2,
GPR17, MTA3, CSRP2, VANGL2, CIMIP2B, A1BG, ACSM5, MDK, LYVE1, CECR2, ITIH1, UROC1, RIDA, INHBC, CYP2E1, RPS19, TIMM13, UGT2B4, SAA4, MGST1, AKR1C4, FDXR, SLC27A5, USP44, APOF,
UGT1A4, MAT1A, FGL1, FGFR1, SEMA6A, C8B, FGFR2, ATP5MC2, C9, GRTP1, RPL41, BBS9, CYP21A2, FTCD, STAR, GGA2, GPAM, TCF7L1, C6, FIGN, TM7SF2, SMOC1, GNRHR, TDO2, NR5A1
